microRNA set: ARHGEF37
Species: Homo sapiens
Database: miEAA, miRTarBase mature

microRNAs (11):
hsa-miR-6881-3p, hsa-miR-6734-3p, hsa-miR-6780a-3p, hsa-miR-6880-3p, hsa-miR-7977, hsa-miR-335-5p, hsa-miR-4297, hsa-miR-670-3p, hsa-miR-5581-5p, hsa-miR-1238-3p, hsa-miR-7111-3p
